# Rubinstein-Taybi syndrome due to 16p13.3 microdeletion ORPHA:353281

Organism: Homo sapiens
Source: Enrichr library Orphanet Augmented 2021
Set type: genes associated with a disease
Resource: http://www.orphadata.org/

Genes (101):
WNK1, ARID1B, NUP214, FAM193A, PRDM2, SETD2, LENG8, CHD2, RERE, SRRM2, PRR12, MBD6, MED12, TET3, HTT, MED13L, PDPK1, NCOA6, KDM2A, SKI, GATAD2B, POLR2A, SPEN, MGRN1, BRD1,
SYNGAP1, BAZ2A, PHF21A, FBRS, ZC3H4, MECP2, KAT6B, NPIPB5, NPIPB3, RPRD2, TNRC18, SETD1B, SON, ZNF592, CBL, SPDYE16, EP400, ATXN7, TNRC6C, PHF12, NPIPB4, ANKRD11, ZNF609, ARID1A, CIC,
POM121C, KMT2A, PDPK2P, HECTD4, NFAT5, USF3, KDM6B, MAML1, ZZEF1, PRRC2C, SMG1, KAT6A, ZMIZ1, BICRAL, KANSL1, SETD1A, MIDEAS, KMT2D, SMARCC2, NCOR2, ZNF318, POGZ, TRRAP, BRPF3, SZT2,
BPTF, SIN3A, POM121, KMT2B, TAF1, GPATCH8, SRCAP, YLPM1, MARF1, SCAF4, KDM3B, MNT, NCOA1, PHF2, EP300, KMT2C, NIPBL, CREBBP, IQSEC1, BRD4, RBM33, BICRA, SIK3, R3HDM2, MYO9B,
KMT2E
